Organism: Homo sapiens
Source: Harmonizome dataset HPO Gene-Disease Associations
Set type: phenotype
Association: gene-phenotype associations by mapping disease genes to disease phenotypes
Measurement: association by data aggregation

Genes (11):
CREBBP, EZH2, KANSL1, KDM6A, KMT2D, LRBA, MED12, PSMB8, PTH1R, SFTPA2, STK11

Set: abnormality of the fingertips
Link: http://compbio.charite.de/hpoweb/showterm?id=HP:0001211
